Organism: Homo sapiens
Source: Enrichr library Rare Diseases AutoRIF ARCHS4 Predictions
Set type: genes associated with a disease
Resource: https://amp.pharm.mssm.edu/geneshot/

Genes (200):
ACSL1, ADA2, ADAM8, ADGRE2, ADGRE5, ALOX5, AMPD3, ANXA11, AOAH, AP5B1, APOBR, AQP9, ARAP1, ARHGAP27, ARHGAP30, ARRB2, BCL3, C1QC, C3AR1, C5AR1, CCR1, CCR5, CD14, CD163, CD300LB,
CD302, CD4, CD53, CD68, CEBPB, CFP, CHST15, CLEC4E, CREG1, CSF1R, CSF2RB, CTDSP1, CTSA, CTSB, CTSD, CTSH, CTSS, CTSZ, CXCL16, CYBA, CYBB, CYP27A1, CYTH1, CYTH4, DHX58,
EFHD2, EHBP1L1, EHD1, ELF4, ELL, EMILIN2, FCER1G, FCGRT, FERMT3, FGR, FMNL1, FOSL2, FTL, FURIN, GAA, GBP2, GMIP, GNAI2, GPR84, GPSM3, GRINA, GRN, HCK, HCLS1, HK3,
HLA-A, HLA-B, HLA-E, ICAM1, IFI30, IFNGR2, IGF2R, IL10RA, IL13RA1, IL17RA, IL6R, IRF5, ITGAM, ITGAX, ITM2B, KCNQ1, LAMP1, LAPTM5, LCP1, LGALS9, LILRA6, LILRB1, LILRB2, LILRB3, LILRB4,
LITAF, LRP10, LRRC25, LSP1, LYN, MAN2B1, MAPKAPK2, MGAT1, MOB3C, MPEG1, MVP, MX2, MYD88, MYO1F, MYO9B, NADK, NCF1, NCF1B, NCF1C, NCF2, NCF4, NCKAP1L, NFAM1, NFKB2, NINJ1,
NOD2, NPL, NUCB1, OGFR, OSCAR, PARP10, PFKFB3, PIK3AP1, PIK3R5, PILRA, PLAUR, PLBD1, PLCB2, PLEKHO2, PPM1M, PPP1R18, PRKCD, PSAP, PTAFR, PTPN6, RELB, RHOG, RIN3, RNF149, RNF19B,
RPS6KA1, RXRA, SBNO2, SECTM1, SH3BP1, SIGLEC1, SIGLEC9, SIRPA, SIRPB1, SLC11A1, SLC15A3, SLC43A2, SMAP2, SPI1, SQOR, STAT6, STK40, STX11, STXBP2, SUSD6, TAP1, TBC1D2B, TBXAS1, TCIRG1, TGFB1,
TGOLN2, THEMIS2, TICAM1, TLN1, TLR2, TLR4, TLR8, TMBIM1, TMEM127, TNFAIP2, TNFRSF14, TNFRSF1A, TNFRSF1B, TNFSF13, TNIP1, TOM1, TPP1, TRIM25, TYMP, TYROBP, UNC93B1, VASP, VSIR, WAS, ZC3H12A

Gene list: Amyloidosis AA
